Eogt
Mus musculus, miEAA, miRTarBase mature

microRNAs (10):
- mmu-miR-19b-3p
- mmu-miR-301b-3p
- mmu-miR-3102-5p
- mmu-miR-340-5p
- mmu-miR-466d-5p
- mmu-miR-466f
- mmu-miR-466f-5p
- mmu-miR-466i-5p
- mmu-miR-466k
- mmu-miR-466l-5p
